Organism: Homo sapiens
Source: DrugCentral

Targets (27):
- TACR2 (tachykinin receptor 2): pKi 5.809; gpcr
- ADORA2A (adenosine A2a receptor): pKi 6.184; gpcr
- ESR1 (estrogen receptor 1): pIC50 5.4; nuclear hormone receptor
- SLC47A1 (solute carrier family 47 member 1): pIC50 5.28; transporter
- SLC47A2 (solute carrier family 47 member 2): pIC50 5.18; transporter
- MAPK1 (mitogen-activated protein kinase 1): pIC50 6.415; kinase
- NAPEPLD (N-acyl phosphatidylethanolamine phospholipase D): inhibitor; pIC50 4.97; unclassified
- HTR2B (5-hydroxytryptamine receptor 2B): pKi 5.365; gpcr
- ERBB2 (erb-b2 receptor tyrosine kinase 2): pIC50 5.668; kinase
- HTR1A (5-hydroxytryptamine receptor 1A): pKi 5.501; gpcr
- MAPK14 (mitogen-activated protein kinase 14): pIC50 6.498; kinase
- TBXAS1 (thromboxane A synthase 1): pIC50 5.735; enzyme
- SLC6A2 (solute carrier family 6 member 2): pKi 5.912; transporter
- ADRA2B (adrenoceptor alpha 2B): pKi 6.252; gpcr
- SLC22A2 (solute carrier family 22 member 2): pIC50 5.72; transporter
- ADRA2C (adrenoceptor alpha 2C): pKi 6.195; gpcr
- ADRA2A (adrenoceptor alpha 2A): pKi 5.843; gpcr
- EGFR (epidermal growth factor receptor): pIC50 6.212; kinase
- LCK (LCK proto-oncogene, Src family tyrosine kinase): pIC50 5.647; kinase
- SLC6A3 (solute carrier family 6 member 3): pKi 5.761; transporter
- HTR2C (5-hydroxytryptamine receptor 2C): pKi 5.337; gpcr
- ADORA3 (adenosine A3 receptor): pKi 6.33; gpcr
- ESR2 (estrogen receptor 2): pIC50 5.09; nuclear hormone receptor
- OPRM1 (opioid receptor mu 1): pKi 5.651; gpcr
- DRD3 (dopamine receptor D3): pKi 5.844; gpcr
- SLC22A1 (solute carrier family 22 member 1): pIC50 5.41; transporter
- SLC22A3 (solute carrier family 22 member 3): pIC50 5.26; transporter

Compound: bithionol
